Lenvatinib
Homo sapiens, DSigDB

Evidence: kinase inhibitor profiling, FDA panel

Targets (21):
- ABL1 (ABL proto-oncogene 1, non-receptor tyrosine kinase): IC50 660.0 nM
- RET (ret proto-oncogene): IC50 6.4 nM; IC50 12.0 nM
- EGFR (epidermal growth factor receptor): IC50 620.0 nM
- MAP4K4 (mitogen-activated protein kinase kinase kinase kinase 4): IC50 400.0 nM
- FGFR1 (fibroblast growth factor receptor 1): IC50 61.0 nM
- FGR (FGR proto-oncogene, Src family tyrosine kinase): IC50 910.0 nM
- LCK (LCK proto-oncogene, Src family tyrosine kinase): IC50 130.0 nM
- FGFR4 (fibroblast growth factor receptor 4): IC50 43.0 nM
- MET (MET proto-oncogene, receptor tyrosine kinase): IC50 520.0 nM
- PDGFRA (platelet derived growth factor receptor alpha): IC50 25.0 nM; IC50 29.0 nM; IC50 630.0 nM
- KIT (KIT proto-oncogene, receptor tyrosine kinase): IC50 0.74 nM; IC50 85.0 nM; IC50 410.0 nM; IC50 520.0 nM
- FTL4: IC50 4.7 nM
- PDGFRB (platelet derived growth factor receptor beta): IC50 160.0 nM
- FGFR2 (fibroblast growth factor receptor 2): IC50 27.0 nM
- KDR (kinase insert domain receptor): IC50 3.0 nM
- FRK (fyn related Src family tyrosine kinase): IC50 160.0 nM
- FGFR3 (fibroblast growth factor receptor 3): IC50 52.0 nM; IC50 110.0 nM; IC50 250.0 nM
- EPHB2 (EPH receptor B2): IC50 660.0 nM
- FLT4 (fms related receptor tyrosine kinase 4): IC50 2.3 nM
- PTK6 (protein tyrosine kinase 6): IC50 170.0 nM
- ERBB4 (erb-b2 receptor tyrosine kinase 4): IC50 170.0 nM
